Organism: Danio rerio
Source: Alliance of Genome Resources curated wild-type expression (part 2 of 2)
Aspect: zebrafish anatomy

Genes expressed here, continued:
- uqcrfs1 (ubiquinol-cytochrome c reductase, Rieske iron-sulfur polypeptide 1): (Segmentation:1-4 somites, RNA in situ); (Segmentation:5-9 somites, RNA in situ); 1 more
- pdia5: (Segmentation:1-4 somites, RNA in situ); (Segmentation:10-13 somites, RNA in situ); 1 more
- lmna: (Segmentation:1-4 somites, RNA in situ); (Segmentation:10-13 somites, RNA in situ); 1 more
- npm1a: (Segmentation:1-4 somites, RNA in situ); (Segmentation:10-13 somites, RNA in situ); 1 more
- smad10a (SMAD family member 10a): (Segmentation:1-4 somites, RNA in situ); (Segmentation:5-9 somites, RNA in situ); 1 more
- pip4k2ca: (Segmentation:1-4 somites, RNA in situ); (Segmentation:5-9 somites, RNA in situ); 1 more
- ctslb: (Segmentation:14-19 somites, RNA in situ) PMID:33826923; (Segmentation:1-4 somites, RNA in situ) PMID:33367974; 26 more
- tjap1: (Segmentation:1-4 somites, RNA in situ); (Segmentation:5-9 somites, RNA in situ); 1 more
- lysmd3: (Segmentation:5-9 somites, RNA in situ); (Segmentation:10-13 somites, RNA in situ); 1 more
- tram2: (Segmentation:5-9 somites, RNA in situ); (Segmentation:10-13 somites, RNA in situ); 1 more
- st6gal2a: (Segmentation:14-19 somites, RNA in situ) PMID:20855889; (Segmentation:1-4 somites, RNA in situ) PMID:20855889
- sdf4: (Segmentation:10-13 somites, RNA in situ); (Segmentation:5-9 somites, RNA in situ); 1 more
- rab2a: (Segmentation:10-13 somites, RNA in situ); (Segmentation:5-9 somites, RNA in situ); 1 more
- tsc1a (TSC complex subunit 1a): (Segmentation:1-4 somites, RNA in situ); (Segmentation:5-9 somites, RNA in situ); 1 more
- ccl33.2: (Gastrula:Bud, RNA in situ) PMID:29760055
- uba5: (Segmentation:10-13 somites, RNA in situ); (Segmentation:1-4 somites, RNA in situ); 1 more
- mid1ip1l: (Segmentation:5-9 somites, RNA in situ); (Segmentation:1-4 somites, RNA in situ); 1 more
- sel1l: (Segmentation:10-13 somites, RNA in situ) PMID:29215726
- hax1: (Segmentation:1-4 somites, RNA in situ); (Segmentation:10-13 somites, RNA in situ); 1 more
- atp6v1b2a: (Segmentation:1-4 somites, RNA in situ); (Segmentation:5-9 somites, RNA in situ); 1 more
- pak2a: (Segmentation:1-4 somites, RNA in situ); (Segmentation:5-9 somites, RNA in situ); 1 more
- tob1a: (Segmentation:10-13 somites, RNA in situ); (Segmentation:5-9 somites, RNA in situ); 3 more
- ugdh: (Segmentation:5-9 somites, RNA in situ) PMID:11533493
- slc35b1: (Segmentation:1-4 somites, RNA in situ); (Segmentation:5-9 somites, RNA in situ); 1 more
- slc39a10: (Segmentation:1-4 somites, RNA in situ); (Segmentation:5-9 somites, RNA in situ); 1 more
- hmgcrb: (Segmentation:10-13 somites, RNA in situ); (Segmentation:5-9 somites, RNA in situ); 1 more
- ell2: (Segmentation:1-4 somites, RNA in situ); (Segmentation:5-9 somites, RNA in situ); 1 more
- im:7148949: (Segmentation:10-13 somites, RNA in situ); (Segmentation:5-9 somites, RNA in situ); 1 more
- elapor1: (Segmentation:5-9 somites, RNA in situ); (Segmentation:10-13 somites, RNA in situ); 1 more
- nap1l4a: (Segmentation:5-9 somites, RNA in situ); (Segmentation:1-4 somites, RNA in situ); 1 more
- cars1: (Segmentation:10-13 somites, RNA in situ); (Segmentation:1-4 somites, RNA in situ); 1 more
- copa (coat protein complex I subunit alpha): (Segmentation:5-9 somites, RNA in situ); (Segmentation:1-4 somites, RNA in situ); 1 more
- rnf111: (Gastrula:Bud, RNA in situ) PMID:25619648
- mfsd2aa: (Segmentation:1-4 somites, RNA in situ); (Segmentation:5-9 somites, RNA in situ); 1 more
- cmasa: (Segmentation:5-9 somites, RNA in situ); (Segmentation:1-4 somites, RNA in situ); 1 more
- shisa2a: (Segmentation:10-13 somites, RNA in situ); (Segmentation:5-9 somites, RNA in situ); 1 more
- cnpy1: (Segmentation:10-13 somites, RNA in situ) PMID:16488878; (Segmentation:5-9 somites, RNA in situ) PMID:16488878; 1 more
- sesn1: (Segmentation:5-9 somites, RNA in situ); (Segmentation:1-4 somites, RNA in situ); 1 more
- plod3: (Segmentation:5-9 somites, RNA in situ); (Segmentation:1-4 somites, RNA in situ); 1 more
- smox: (Segmentation:1-4 somites, RNA in situ); (Segmentation:5-9 somites, RNA in situ); 1 more
- hmcn2: (Segmentation:1-4 somites, RNA in situ); (Segmentation:5-9 somites, RNA in situ); 1 more
- evla (Enah/Vasp-like a): (Segmentation:1-4 somites, RNA in situ); (Segmentation:5-9 somites, RNA in situ); 1 more
- fstl1b: (Segmentation:5-9 somites, RNA in situ)
- nucb2a (nucleobindin 2a): (Segmentation:1-4 somites, RNA in situ); (Segmentation:5-9 somites, RNA in situ); 1 more
- sdf2l1: (Segmentation:10-13 somites, RNA in situ); (Segmentation:5-9 somites, RNA in situ); 1 more
- pcdh15a: (Segmentation:10-13 somites, RNA in situ); (Segmentation:1-4 somites, RNA in situ); 1 more
- sb:eu932: (Segmentation:10-13 somites, RNA in situ); (Segmentation:5-9 somites, RNA in situ); 1 more
- spty2d1: (Segmentation:5-9 somites, RNA in situ); (Segmentation:1-4 somites, RNA in situ); 1 more
- dnase1l1: (Segmentation:5-9 somites, RNA in situ); (Segmentation:1-4 somites, RNA in situ); 1 more
- nansa: (Segmentation:10-13 somites, RNA in situ); (Segmentation:1-4 somites, RNA in situ); 1 more
- fgf24: (Segmentation:1-4 somites, RNA in situ); (Segmentation:5-9 somites, RNA in situ); 1 more
- sec31a: (Segmentation:5-9 somites, RNA in situ); (Segmentation:1-4 somites, RNA in situ); 1 more
- hdlbpa: (Segmentation:1-4 somites, RNA in situ); (Segmentation:10-13 somites, RNA in situ); 1 more
- chpt1: (Segmentation:5-9 somites, RNA in situ); (Segmentation:1-4 somites, RNA in situ); 1 more
- calr3b: (Segmentation:1-4 somites, RNA in situ); (Segmentation:10-13 somites, RNA in situ); 1 more
- pitx2 (paired-like homeodomain 2): (Gastrula:Bud, RNA in situ) PMID:31312422; (Gastrula:Bud, RNA in situ) PMID:10662647; 7 more
- prdx4: (Segmentation:5-9 somites, RNA in situ); (Segmentation:1-4 somites, RNA in situ); 1 more
- bambia: (Segmentation:5-9 somites, RNA in situ); (Segmentation:1-4 somites, RNA in situ) PMID:19545559; 2 more
- chrne: (Segmentation:5-9 somites, RNA in situ); (Segmentation:1-4 somites, RNA in situ); 1 more
- sec61g: (Segmentation:5-9 somites, RNA in situ); (Segmentation:1-4 somites, RNA in situ); 1 more
- osgn1: (Segmentation:1-4 somites, RNA in situ); (Segmentation:10-13 somites, RNA in situ); 1 more
- me2: (Segmentation:5-9 somites, RNA in situ); (Segmentation:1-4 somites, RNA in situ); 1 more
- hes1: (Segmentation:1-4 somites, RNA in situ); (Segmentation:5-9 somites, RNA in situ) PMID:31301200; 2 more
- gnav1: (Segmentation:5-9 somites, RNA in situ) PMID:38727814
- cdkn1bb: (Segmentation:1-4 somites, RNA in situ); (Segmentation:10-13 somites, RNA in situ); 1 more
- selenot1a: (Segmentation:1-4 somites, RNA in situ); (Segmentation:10-13 somites, RNA in situ); 1 more
- fras1: (Segmentation:1-4 somites, RNA in situ); (Segmentation:5-9 somites, RNA in situ); 1 more
- kdelr2a: (Segmentation:5-9 somites, RNA in situ); (Segmentation:1-4 somites, RNA in situ); 1 more
- myo3a: (Segmentation:5-9 somites, RNA in situ); (Segmentation:10-13 somites, RNA in situ); 1 more
- eif4eb: (Segmentation:10-13 somites, RNA in situ); (Segmentation:1-4 somites, RNA in situ); 1 more
- ccdc149a: (Segmentation:5-9 somites, RNA in situ); (Segmentation:10-13 somites, RNA in situ); 1 more
- pim2: (Segmentation:10-13 somites, RNA in situ); (Segmentation:1-4 somites, RNA in situ); 1 more
- nfkbib: (Segmentation:5-9 somites, RNA in situ); (Segmentation:1-4 somites, RNA in situ); 1 more
- im:7157997: (Segmentation:10-13 somites, RNA in situ); (Segmentation:1-4 somites, RNA in situ); 1 more
- lmf2b (lipase maturation factor 2b): (Segmentation:5-9 somites, RNA in situ); (Segmentation:1-4 somites, RNA in situ); 1 more
- adamts18: (Segmentation:10-13 somites, RNA in situ); (Segmentation:1-4 somites, RNA in situ); 1 more
- selenop2: (Segmentation:10-13 somites, RNA in situ); (Segmentation:5-9 somites, RNA in situ); 1 more
- capns1a: (Segmentation:10-13 somites, RNA in situ); (Segmentation:1-4 somites, RNA in situ) PMID:18265014; 3 more
- wu:fc18c07: (Segmentation:5-9 somites, RNA in situ); (Segmentation:14-19 somites, RNA in situ)
- vtg3: (Segmentation:5-9 somites, RNA in situ); (Segmentation:1-4 somites, RNA in situ); 1 more
- zgc:77650: (Segmentation:5-9 somites, RNA in situ); (Segmentation:1-4 somites, RNA in situ); 1 more
- copg2: (Segmentation:10-13 somites, RNA in situ); (Segmentation:1-4 somites, RNA in situ); 1 more
- gorasp1a: (Segmentation:1-4 somites, RNA in situ); (Segmentation:5-9 somites, RNA in situ); 1 more
- ssr1: (Segmentation:1-4 somites, RNA in situ); (Segmentation:10-13 somites, RNA in situ); 1 more
- hadhaa: (Segmentation:5-9 somites, RNA in situ); (Segmentation:10-13 somites, RNA in situ); 1 more
- cdk5rap3: (Segmentation:10-13 somites, RNA in situ); (Segmentation:5-9 somites, RNA in situ); 2 more
- ctsc: (Segmentation:10-13 somites, RNA in situ); (Segmentation:1-4 somites, RNA in situ); 1 more
- sb:eu487: (Segmentation:1-4 somites, RNA in situ); (Segmentation:5-9 somites, RNA in situ); 1 more
- lrrc59: (Segmentation:10-13 somites, RNA in situ); (Segmentation:5-9 somites, RNA in situ); 1 more
- lars1b: (Segmentation:1-4 somites, RNA in situ); (Segmentation:5-9 somites, RNA in situ); 1 more
- trip11: (Segmentation:10-13 somites, RNA in situ); (Segmentation:5-9 somites, RNA in situ); 1 more
- ezrb: (Segmentation:1-4 somites, RNA in situ); (Segmentation:10-13 somites, RNA in situ); 1 more
- csrnp1b: (Gastrula:Bud, RNA in situ) PMID:19544579; (Segmentation:10-13 somites, RNA in situ); 2 more
- cpt1a2b: (Segmentation:5-9 somites, RNA in situ); (Segmentation:10-13 somites, RNA in situ); 2 more
- selenon: (Segmentation:14-19 somites, RNA in situ) PMID:17123513; (Segmentation:5-9 somites, RNA in situ) PMID:17123513; 3 more
- zgc:162964: (Segmentation:1-4 somites, RNA in situ); (Segmentation:5-9 somites, RNA in situ); 1 more
- hsp90b1: (Segmentation:1-4 somites, RNA in situ); (Gastrula:Bud, RNA in situ); 3 more
- si:ch211-153b23.5: (Segmentation:1-4 somites, RNA in situ); (Segmentation:10-13 somites, RNA in situ); 1 more
- arfip2b: (Segmentation:10-13 somites, RNA in situ); (Segmentation:5-9 somites, RNA in situ); 1 more
- stt3a: (Segmentation:10-13 somites, RNA in situ); (Segmentation:1-4 somites, RNA in situ); 1 more
- grhl2b: (Gastrula:Bud, RNA in situ) PMID:22223680
- enc3: (Segmentation:10-13 somites, RNA in situ); (Segmentation:1-4 somites, RNA in situ); 1 more
- sb:cb92: (Segmentation:10-13 somites, RNA in situ); (Segmentation:1-4 somites, RNA in situ); 1 more
- arf5: (Segmentation:1-4 somites, RNA in situ); (Segmentation:5-9 somites, RNA in situ); 1 more
- zgc:64051: (Segmentation:1-4 somites, RNA in situ); (Segmentation:10-13 somites, RNA in situ); 1 more
- sorl1: (Segmentation:10-13 somites, RNA in situ); (Segmentation:1-4 somites, RNA in situ); 1 more
- lgals3b: (Segmentation:5-9 somites, RNA in situ); (Gastrula:Bud, RNA in situ)
- trim71: (Segmentation:1-4 somites, RNA in situ); (Segmentation:10-13 somites, RNA in situ); 1 more
- lratd1 (LRAT domain containing 1): (Segmentation:1-4 somites, RNA in situ); (Segmentation:10-13 somites, RNA in situ); 1 more
- cdc42ep5: (Segmentation:5-9 somites, RNA in situ); (Segmentation:10-13 somites, RNA in situ); 1 more
- mylipa: (Segmentation:1-4 somites, RNA in situ); (Segmentation:5-9 somites, RNA in situ); 1 more
- yars1: (Segmentation:5-9 somites, RNA in situ); (Segmentation:1-4 somites, RNA in situ); 1 more
- gadd45ba: (Segmentation:5-9 somites, RNA in situ); (Segmentation:10-13 somites, RNA in situ); 1 more
- cacnb1 (calcium voltage-gated channel auxiliary subunit beta 1): (Segmentation:1-4 somites, RNA in situ); (Segmentation:5-9 somites, RNA in situ); 1 more
- galnt6: (Segmentation:1-4 somites, RNA in situ); (Segmentation:5-9 somites, RNA in situ); 1 more
- wu:gcd36a07: (Segmentation:5-9 somites, RNA in situ); (Gastrula:Bud, RNA in situ)
- erlec1: (Segmentation:1-4 somites, RNA in situ); (Segmentation:5-9 somites, RNA in situ); 1 more
- alas1: (Segmentation:1-4 somites, RNA in situ); (Segmentation:10-13 somites, RNA in situ); 1 more
- fgf6a: (Segmentation:10-13 somites, RNA in situ); (Segmentation:1-4 somites, RNA in situ); 1 more
- pdia3: (Segmentation:10-13 somites, RNA in situ); (Segmentation:1-4 somites, RNA in situ); 1 more
- ical1: (Segmentation:5-9 somites, RNA in situ); (Segmentation:1-4 somites, RNA in situ); 1 more
- ulk2: (Segmentation:10-13 somites, RNA in situ); (Segmentation:1-4 somites, RNA in situ); 1 more
- sack1fa: (Segmentation:5-9 somites, RNA in situ) PMID:39437839
- zgc:158403: (Segmentation:1-4 somites, RNA in situ); (Segmentation:5-9 somites, RNA in situ); 1 more
- pawr: (Segmentation:5-9 somites, RNA in situ); (Segmentation:10-13 somites, RNA in situ); 1 more
- mdh1ab: (Segmentation:1-4 somites, RNA in situ); (Segmentation:5-9 somites, RNA in situ); 1 more
- lft2 (lefty2): (Segmentation:1-4 somites, RNA in situ) PMID:10375514
- fbxo2: (Segmentation:5-9 somites, RNA in situ); (Segmentation:1-4 somites, RNA in situ); 1 more
- im:7151270 (im:7151270): (Segmentation:5-9 somites, RNA in situ); (Segmentation:10-13 somites, RNA in situ); 1 more
- manf: (Segmentation:5-9 somites, RNA in situ); (Segmentation:5-9 somites, RNA in situ) PMID:22898306; 2 more
- bmp4: (Segmentation:5-9 somites, RNA in situ) PMID:19545559; (Segmentation:5-9 somites, RNA in situ); 5 more
- msrb1a: (Segmentation:5-9 somites, RNA in situ); (Segmentation:1-4 somites, RNA in situ); 1 more
- ssr3: (Segmentation:1-4 somites, RNA in situ); (Segmentation:5-9 somites, RNA in situ); 1 more
- atp1b3a: (Segmentation:5-9 somites, RNA in situ); (Gastrula:Bud, RNA in situ) PMID:8951667; 3 more
- sec61b: (Segmentation:10-13 somites, RNA in situ); (Segmentation:5-9 somites, RNA in situ); 1 more
- cldn3c: (Segmentation:10-13 somites, RNA in situ); (Segmentation:5-9 somites, RNA in situ); 1 more
- spint2: (Segmentation:1-4 somites, RNA in situ) PMID:33826923; (Segmentation:20-25 somites, RNA in situ) PMID:33826923; 2 more
- inhbaa: (Segmentation:10-13 somites, RNA in situ); (Segmentation:1-4 somites, RNA in situ); 1 more
- pxylp1: (Segmentation:1-4 somites, RNA in situ); (Segmentation:10-13 somites, RNA in situ); 1 more
- sec61a1b: (Segmentation:1-4 somites, RNA in situ); (Segmentation:10-13 somites, RNA in situ); 2 more
- capn2b: (Segmentation:10-13 somites, RNA in situ); (Segmentation:1-4 somites, RNA in situ); 3 more
- papss2b (3'-phosphoadenosine 5'-phosphosulfate synthase 2b): (Segmentation:1-4 somites, RNA in situ); (Segmentation:5-9 somites, RNA in situ); 2 more
- selenow1: (Segmentation:10-13 somites, RNA in situ); (Segmentation:1-4 somites, RNA in situ); 1 more
- nrip1a: (Segmentation:10-13 somites, RNA in situ); (Segmentation:1-4 somites, RNA in situ); 1 more
- frzb: (Segmentation:10-13 somites, RNA in situ); (Segmentation:5-9 somites, RNA in situ); 1 more
- bmp7a: (Segmentation:1-4 somites, RNA in situ) PMID:10662635
- hs6st1a: (Segmentation:1-4 somites, RNA in situ) PMID:17075883
- pdia6: (Segmentation:10-13 somites, RNA in situ); (Segmentation:1-4 somites, RNA in situ); 1 more
- preb: (Segmentation:5-9 somites, RNA in situ); (Segmentation:1-4 somites, RNA in situ); 1 more
- pfn1: (Segmentation:10-13 somites, RNA in situ); (Segmentation:1-4 somites, RNA in situ); 1 more
- guk1a: (Segmentation:5-9 somites, RNA in situ); (Segmentation:1-4 somites, RNA in situ); 1 more
- tmed10: (Segmentation:5-9 somites, RNA in situ); (Segmentation:10-13 somites, RNA in situ); 1 more
- mdh1aa: (Segmentation:1-4 somites, RNA in situ); (Segmentation:10-13 somites, RNA in situ); 1 more
- thumpd3: (Segmentation:1-4 somites, RNA in situ); (Segmentation:10-13 somites, RNA in situ); 1 more
- golgb1: (Segmentation:1-4 somites, RNA in situ); (Segmentation:10-13 somites, RNA in situ); 1 more
- im:7159451: (Segmentation:5-9 somites, RNA in situ); (Segmentation:1-4 somites, RNA in situ); 1 more
- atp1b1a: (Segmentation:10-13 somites, RNA in situ); (Segmentation:5-9 somites, RNA in situ); 1 more
- adrb3a: (Segmentation:10-13 somites, RNA in situ); (Segmentation:5-9 somites, RNA in situ); 1 more
- ssr4: (Segmentation:1-4 somites, RNA in situ); (Segmentation:10-13 somites, RNA in situ); 1 more
- cd63 (CD63 molecule): (Segmentation:26+ somites, RNA in situ) PMID:21625559; (Segmentation:5-9 somites, RNA in situ); 6 more
- sb:cb100 (sb:cb100): (Segmentation:10-13 somites, RNA in situ); (Segmentation:5-9 somites, RNA in situ); 1 more
- si:ch211-204c21.1 (si:ch211-204c21.1): (Segmentation:5-9 somites, RNA in situ); (Segmentation:1-4 somites, RNA in situ); 1 more
- svopl: (Segmentation:10-13 somites, RNA in situ); (Segmentation:1-4 somites, RNA in situ); 1 more
- asb11: (Gastrula:Bud, RNA in situ) PMID:21124961; (Gastrula:Bud, RNA in situ) PMID:16893969; 1 more
- aldh1l1 (aldehyde dehydrogenase 1 family, member L1): (Segmentation:10-13 somites, RNA in situ) PMID:24747731
- bnip4: (Segmentation:5-9 somites, RNA in situ); (Segmentation:1-4 somites, RNA in situ); 1 more
- tbx16 (T-box transcription factor 16): (Segmentation:5-9 somites, RNA in situ); (Segmentation:1-4 somites, RNA in situ); 3 more
- hm13: (Segmentation:10-13 somites, RNA in situ); (Segmentation:5-9 somites, RNA in situ); 1 more
- zgc:92744 (zgc:92744): (Segmentation:5-9 somites, RNA in situ); (Segmentation:10-13 somites, RNA in situ); 1 more
- id3: (Segmentation:10-13 somites, RNA in situ); (Segmentation:5-9 somites, RNA in situ) PMID:21061380; 2 more
- elovl6: (Segmentation:1-4 somites, RNA in situ); (Segmentation:5-9 somites, RNA in situ); 1 more
- dact2: (Segmentation:1-4 somites, RNA in situ) PMID:39570288
- fcho2: (Segmentation:5-9 somites, RNA in situ); (Segmentation:10-13 somites, RNA in situ); 1 more
- tgfb2: (Segmentation:10-13 somites, RNA in situ) PMID:27499523; (Segmentation:10-13 somites, RNA in situ)
- smyd4: (Gastrula:Bud, RNA in situ) PMID:30110327
- bhlha15: (Segmentation:5-9 somites, RNA in situ) PMID:17531198
- st6gal2b: (Segmentation:1-4 somites, RNA in situ) PMID:20855889
- golga5: (Segmentation:10-13 somites, RNA in situ); (Segmentation:1-4 somites, RNA in situ); 1 more
- traf4a: (Segmentation:1-4 somites, RNA in situ) PMID:15749085; (Segmentation:5-9 somites, RNA in situ) PMID:15749085
- tmco1: (Segmentation:5-9 somites, RNA in situ); (Segmentation:1-4 somites, RNA in situ); 1 more
- plpp1a: (Segmentation:5-9 somites, RNA in situ); (Segmentation:1-4 somites, RNA in situ); 1 more
- gfpt1: (Segmentation:5-9 somites, RNA in situ) PMID:17542649
- sec61a1a: (Gastrula:Bud, RNA in situ); (Segmentation:10-13 somites, RNA in situ); 2 more
- sb:cb461: (Segmentation:5-9 somites, RNA in situ); (Segmentation:1-4 somites, RNA in situ); 1 more
- atp1b3b (ATPase Na+/K+ transporting subunit beta 3b): (Segmentation:1-4 somites, RNA in situ); (Segmentation:5-9 somites, RNA in situ); 1 more
- sucla2: (Segmentation:5-9 somites, RNA in situ); (Segmentation:1-4 somites, RNA in situ); 1 more
- llgl2: (Segmentation:5-9 somites, RNA in situ); (Segmentation:1-4 somites, RNA in situ); 1 more
- nrp2b: (Segmentation:10-13 somites, RNA in situ); (Segmentation:1-4 somites, RNA in situ); 1 more
- atp6v1aa: (Segmentation:10-13 somites, RNA in situ); (Segmentation:1-4 somites, RNA in situ); 1 more
- slc17a5: (Segmentation:1-4 somites, RNA in situ); (Segmentation:5-9 somites, RNA in situ); 1 more
- arfgap3: (Segmentation:1-4 somites, RNA in situ); (Segmentation:10-13 somites, RNA in situ); 1 more
- gmppb: (Segmentation:10-13 somites, RNA in situ); (Segmentation:5-9 somites, RNA in situ); 1 more

Structure: polster
The hatching gland rudiment at the time it underlies the forebrain during the early segmentation period.
Identifier: ZFA:0000058
Synonyms: pillow
Parent terms: is a anatomical entity; is a embryonic structure; part of prechordal plate
